Organism: Homo sapiens
Source: Enrichr library Rummagene signatures
Set type: gene sets mined from supplementary tables of open-access papers
Resource: https://rummagene.com/

Labelled down (32):
GYS2, HAO2, HGF, HGFAC, HPGD, IGF1, IGFBP3, JCHAIN, KLKB1, KMO, LY6E, LYVE1, MBL2, MT1X, MT2A, NAT1, NAT2, PCK1, PDGFRA, PLAC8, PROZ, RDH16, SDS, SLC22A1, SLC38A4,
SPP2, SRD5A2, SRPX, STAB2, STEAP3, TDO2, VIPR1

Gene list: PMC8462373-peerj-09-12197-s001.docx-1-Down-regulated DEGs N 63 4
Study: PMC8462373
